Organism: Homo sapiens
Source: Harmonizome dataset GeneSigDB Published Gene Signatures
Set type: PubMedID
Association: gene-PubMedID associations by PubMedID of publication reporting gene signature
Measurement: association by data aggregation

Genes (14):
CRYAB MAPK6 TM4SF1 GFAP COL11A1 PPP1R12A SNRPA1 EZR EPHA2 STIP1 PDIA4 TP53 THBS1 PLAU

Gene list: 15779089-Table1
Study: PMID:15779089
Link: http://genesigdb.org/genesigdb/signaturedetail.jsp?signatureId=15779089-Table1
